Organism: Danio rerio
Source: Gene Ontology annotations
Aspect: biological process
Evidence codes: IBA biological aspect of ancestor

Genes annotated directly (1):
- si:dkey-175g6.2 (si:dkey-175g6.2): involved in, IBA

GO term: synaptic signaling via neuropeptide
Cell-cell signaling to or from a synapse, mediated by a peptide.
Identifier: GO:0099538
Parent terms: is a synaptic signaling
